# Indinavir

Organism: Homo sapiens
Source: Harmonizome dataset CTD Gene-Chemical Interactions
Set type: chemical
Association: gene-chemical associations by manual literature curation
Measurement: association by literature curation

Genes (14):
- ADIPOQ (adiponectin, C1Q and collagen domain containing)
- CCL3 (C-C motif chemokine ligand 3)
- CRP (C-reactive protein)
- MMP2 (matrix metallopeptidase 2)
- SLC2A4 (solute carrier family 2 member 4)
- SLC25A19 (solute carrier family 25 member 19)
- IL6 (interleukin 6)
- MMP9 (matrix metallopeptidase 9)
- TNF (tumor necrosis factor)
- ACHE (acetylcholinesterase (Yt blood group))
- LEP (leptin)
- CCL2 (C-C motif chemokine ligand 2)
- ABCB11 (ATP binding cassette subfamily B member 11)
- LPL (lipoprotein lipase)

Link: http://ctdbase.org/detail.go?type=chem&acc=D019469
